microRNA set: protein demethylation
Species: Homo sapiens
Database: miEAA, miRPathDB GO Biological process mature

microRNAs (1):
hsa-miR-212-3p
